Organism: Rattus norvegicus
Source: miRDB v6.0
Method: targets predicted by MirTarget, scored from 50 to 100; a score above 80 is most likely real

Predicted targets, score 80 to 90 (8):
Errfi1, P2rx7, Rpl15, Patl1, Cuedc2, Fstl5, Kif3c, Plxna2

Predicted targets, score 90 to 100 (1):
Tmpo

microRNA: rno-miR-149-3p
